# platelet activation

Organism: Rattus norvegicus
Source: Gene Ontology annotations
Aspect: biological process
Evidence codes: IBA biological aspect of ancestor; IEA electronic annotation; IMP mutant phenotype; ISO sequence orthology; ISS sequence or structural similarity

A series of progressive, overlapping events triggered by exposure of the platelets to subendothelial tissue. These events include shape change, adhesiveness, aggregation, and release reactions. When carried through to completion, these events lead to the formation of a stable hemostatic plug.

Genes annotated directly (8):
- Bloc1s3 (biogenesis of lysosomal organelles complex-1, subunit 3): involved in, ISO
- F2 (coagulation factor II, thrombin): acts upstream of or within, ISO | involved in, IBA; ISO
- Gla (galactosidase, alpha): involved in, IMP PMID:34320241
- Itpr3 (inositol 1,4,5-trisphosphate receptor, type 3): involved in, ISO
- Pdia6 (protein disulfide isomerase family A, member 6): involved in, ISS
- Rasa3 (RAS p21 protein activator 3): involved in, ISO
- Tyro3 (TYRO3 protein tyrosine kinase): acts upstream of or within, ISO | involved in, ISS
- Vwf (von Willebrand factor): acts upstream of or within, ISO | involved in, ISO

Genes annotated directly: involved in, ISS; ISO (8):
Ppial4d, Hrgl1, Ppia, F2r, Hrg, Cd40lg, Ctsg, Pf4

Genes annotated directly: acts upstream of or within, ISO (13):
P2rx1, Ubash3b, Srf, Fzd6, Gna13, Entpd1, Mertk, Entpd2, Axl, C1galt1c1, P2ry12, Wnt3a, Pik3cb

Genes annotated directly: involved in, IEA; ISO (4):
- F2rl3 (F2R like thrombin or trypsin receptor 3)
- Itgb3 (integrin subunit beta 3)
- Rap2b (RAP2B, member of RAS oncogene family)
- Treml1 (triggering receptor expressed on myeloid cells-like 1)

Genes annotated directly: involved in, IEA (7):
- Adra2a (adrenoceptor alpha 2A)
- Adra2b (adrenoceptor alpha 2B)
- Adra2c (adrenoceptor alpha 2C)
- Fga (fibrinogen alpha chain)
- Fgb (fibrinogen beta chain)
- Fgg (fibrinogen gamma chain)
- P2ry1 (purinergic receptor P2Y1)

Shown not to apply (2):
- Actn1 (actinin, alpha 1): involved in, ISO
- Vwf : acts upstream of or within, ISO

Further genes annotated to more specific terms (23):
- Gata1 (GATA binding protein 1)
- Pdia3 (protein disulfide isomerase family A, member 3)
- Plek (pleckstrin)
- Stxbp3 (syntaxin binding protein 3)
- Stxbp1 (syntaxin binding protein 1)
- Pear1 (platelet endothelial aggregation receptor 1)
- Pdia2 (protein disulfide isomerase family A, member 2)
- Bloc1s4 (biogenesis of lysosomal organelles complex 1 subunit 4)
- Tspan32 (tetraspanin 32)
- Ptpn6 (protein tyrosine phosphatase, non-receptor type 6)
- Pip5k1c (phosphatidylinositol-4-phosphate 5-kinase type 1 gamma)
- Tubb1 (tubulin, beta 1 class VI)
- Fermt3 (FERM domain containing kindlin 3)
- Gnas (GNAS complex locus)
- Comp (cartilage oligomeric matrix protein)
- Slc7a11 (solute carrier family 7 member 11)
- Mmrn1 (multimerin 1)
- Slc6a4 (solute carrier family 6 member 4)
- Pdia4 (protein disulfide isomerase family A, member 4)
- Cfh (complement factor H)
- Pdgfra (platelet derived growth factor receptor alpha)
- Gp6 (glycoprotein 6)
- Tspan9 (tetraspanin 9)

Identifier: GO:0030168
Synonyms: blood coagulation, platelet activation
Parent terms: is a cell activation; part of blood coagulation
Child terms with annotated genes: platelet aggregation (38)
